IRF3 (interferon regulatory factor 3)
Homo sapiens, DoRothEA

Confidence scale: A (highest, curated) to E (lowest, predicted from motifs or co-expression)

Confidence C, negative mode of regulation (1):
PURA

Confidence C, positive mode of regulation (73):
- WBP1 (WW domain binding protein 1)
- DCAF15 (DDB1 and CUL4 associated factor 15)
- MATCAP1 (microtubule associated tyrosine carboxypeptidase 1)
- NUBP2 (NUBP iron-sulfur cluster assembly factor 2, cytosolic)
- SHARPIN (SHANK associated RH domain interactor)
- BST2 (bone marrow stromal cell antigen 2)
- KCNAB2 (potassium voltage-gated channel subfamily A regulatory beta subunit 2)
- TMEM94 (transmembrane protein 94)
- IFNA1 (interferon alpha 1)
- NARF (nuclear prelamin A recognition factor)
- IRF7 (interferon regulatory factor 7)
- TRAF2 (TNF receptor associated factor 2)
- GTF3C5 (general transcription factor IIIC subunit 5)
- APOBEC3G (apolipoprotein B mRNA editing enzyme catalytic subunit 3G)
- ABHD2 (abhydrolase domain containing 2, acylglycerol lipase)
- AKAP8L (A-kinase anchoring protein 8 like)
- TCF3 (transcription factor 3)
- PHPT1 (phosphohistidine phosphatase 1)
- CXCL10 (C-X-C motif chemokine ligand 10)
- GTPBP6 (GTP binding protein 6)
- RAB4B (RAB4B, member RAS oncogene family)
- CDCA3 (cell division cycle associated 3)
- FOXK2 (forkhead box K2)
- BCAS3 (BCAS3 microtubule associated cell migration factor)
- XRCC3 (X-ray repair cross complementing 3)
- GLCCI1 (glucocorticoid induced 1)
- TMEM160 (transmembrane protein 160)
- FBXO24 (F-box protein 24)
- ERCC2 (ERCC excision repair 2, TFIIH core complex helicase subunit)
- IFNL1 (interferon lambda 1)
- CNOT3 (CCR4-NOT transcription complex subunit 3)
- CEP131 (centrosomal protein 131)
- ANKRD23 (ankyrin repeat domain 23)
- CNPY3 (canopy FGF signaling regulator 3)
- ZNF775 (zinc finger protein 775)
- PRPF31 (pre-mRNA processing factor 31)
- HGS (hepatocyte growth factor-regulated tyrosine kinase substrate)
- TYK2 (tyrosine kinase 2)
- KMT5A (lysine methyltransferase 5A)
- ARL16 (ARF like GTPase 16)
- ABCB9 (ATP binding cassette subfamily B member 9)
- LRRC45 (leucine rich repeat containing 45)
- APOBEC3D (apolipoprotein B mRNA editing enzyme catalytic subunit 3D)
- ABCA7 (ATP binding cassette subfamily A member 7)
- IFNB1 (interferon beta 1)
- MVD (mevalonate diphosphate decarboxylase)
- BABAM1 (BRISC and BRCA1 A complex member 1)
- RAB11B (RAB11B, member RAS oncogene family)
- ZNF574 (zinc finger protein 574)
- PABPN1 (poly(A) binding protein nuclear 1)
- TEPSIN (TEPSIN adaptor related protein complex 4 accessory protein)
- TPCN1 (two pore segment channel 1)
- APOBEC3F (apolipoprotein B mRNA editing enzyme catalytic subunit 3F)
- TMEM161A (transmembrane protein 161A)
- H2BC5 (H2B clustered histone 5)
- RPL18A (ribosomal protein L18a)
- DDX39A (DExD-box helicase 39A)
- ZNF875 (zinc finger protein 875)
- CCL5 (C-C motif chemokine ligand 5)
- APOBEC3C (apolipoprotein B mRNA editing enzyme catalytic subunit 3C)
- SLC25A28 (solute carrier family 25 member 28)
- RFX1 (regulatory factor X1)
- KMT5C (lysine methyltransferase 5C)
- CRAMP1 (cramped chromatin regulator 1)
- CLK3 (CDC like kinase 3)
- RHPN1 (rhophilin Rho GTPase binding protein 1)
- MED24 (mediator complex subunit 24)
- GPR108 (G protein-coupled receptor 108)
- ZNF691 (zinc finger protein 691)
- LMBR1L (limb development membrane protein 1 like)
- CCDC61 (coiled-coil domain containing 61)
- CYTH2 (cytohesin 2)
- CREB3L4 (cAMP responsive element binding protein 3 like 4)
